Organism: Rattus norvegicus
Source: Rat Genome Database disease ontology annotations
Further genes annotated only to more specific terms: 13736
Evidence codes: IEP expression pattern; IMP mutant phenotype; ISO sequence orthology

Genes annotated directly (126):
- Fgf9 (fibroblast growth factor 9): ISO from CTD PMID:20464547
- Ace (angiotensin I converting enzyme): ISO from CTD PMID:21552421
- Robo1 (roundabout guidance receptor 1): ISO from CTD PMID:17671114
- Tgfb1 (transforming growth factor, beta 1): ISO from CTD PMID:17418594
- Msln (mesothelin): ISO from CTD PMID:11751476
- Cdkn2a (cyclin-dependent kinase inhibitor 2A): ISO from CTD PMID:20135361
- Tcf7l2 (transcription factor 7 like 2): ISO from CTD PMID:21892161
- Pycard (PYD and CARD domain containing): ISO from CTD PMID:16778195
- Ctnnb1 (catenin beta 1): ISO from CTD PMID:10965019
- Ptpn11 (protein tyrosine phosphatase, non-receptor type 11): ISO from CTD PMID:26432044
- Ncoa3 (nuclear receptor coactivator 3): ISO from CTD PMID:20852035
- Eef2 (eukaryotic translation elongation factor 2): ISO from CTD PMID:21554491
- Gkn1 (gastrokine 1): ISO from CTD PMID:15378696
- Fat4 (FAT atypical cadherin 4): ISO from CTD PMID:22484628
- Phb1 (prohibitin 1): ISO from CTD PMID:15378696
- Casp8 (caspase 8): ISO from CTD PMID:21472143
- Abl1 (ABL proto-oncogene 1, non-receptor tyrosine kinase): ISO from CTD PMID:21472143
- Il1b (interleukin 1 beta): ISO from CTD PMID:19028472
- Hspa8 (heat shock protein family A (Hsp70) member 8): ISO from CTD PMID:15378696
- Selenbp1 (selenium binding protein 1): ISO from CTD PMID:14991897
- Kcnq1 (potassium voltage-gated channel subfamily Q member 1): ISO from CTD PMID:23975432
- Tnfrsf10b (TNF receptor superfamily member 10b): ISO from CTD PMID:21472143
- Stat5a (signal transducer and activator of transcription 5A): ISO from CTD PMID:20235097
- Nos3 (nitric oxide synthase 3): ISO from CTD PMID:21472143
- Mki67 (marker of proliferation Ki-67): ISO from CTD PMID:19028472
- Smarcc1 (SWI/SNF related BAF chromatin remodeling complex subunit C1): ISO from CTD PMID:21552421
- Ccnd1 (cyclin D1): ISO from CTD PMID:26432044
- Rassf1 (Ras association domain family member 1): ISO from CTD PMID:15639718
- Apc (APC regulator of WNT signaling pathway): ISO PMID:11677205; ISO from CTD PMID:15639718
- Pgr (progesterone receptor): ISO from CTD PMID:15639718
- Sod2 (superoxide dismutase 2): ISO from CTD PMID:12907644
- Bcl2 (BCL2, apoptosis regulator): ISO from CTD PMID:21472143
- Gpx3 (glutathione peroxidase 3): ISO from CTD PMID:21552421
- Met (MET proto-oncogene, receptor tyrosine kinase): ISO from CTD PMID:20934974
- Hspd1 (heat shock protein family D (Hsp60) member 1): ISO from CTD PMID:15378696
- Sycp1 (synaptonemal complex protein 1): ISO from CTD PMID:14991579
- Gast (gastrin): ISO from CTD PMID:3952654
- Kras (KRAS proto-oncogene, GTPase): ISO from CTD PMID:11745231
- Mmp14 (matrix metallopeptidase 14): ISO from CTD PMID:21472143
- Grb7 (growth factor receptor bound protein 7): ISO from CTD PMID:21552421
- Krt8 (keratin 8): ISO from CTD PMID:15378696
- Mtor (mechanistic target of rapamycin kinase): ISO from CTD PMID:18058806
- Ca1 (carbonic anhydrase 1): ISO from CTD PMID:15378696
- Akt1 (AKT serine/threonine kinase 1): ISO from CTD PMID:33129824
- Angpt2 (angiopoietin 2): IEP PMID:10373119
- Hrh4 (histamine receptor H4): ISO from CTD PMID:22363581
- Alox5 (arachidonate 5-lipoxygenase): ISO from CTD PMID:30258081
- Lta4h (leukotriene A4 hydrolase): IEP PMID:12865451
- Cyp26a1 (cytochrome P450, family 26, subfamily a, polypeptide 1): ISO from CTD PMID:18059332
- Serpina1 (serpin family A member 1): ISO from CTD PMID:15378696
- Pcna (proliferating cell nuclear antigen): ISO from CTD PMID:19028472
- Dnmt1 (DNA methyltransferase 1): ISO from CTD PMID:17571247
- Krt20 (keratin 20): ISO from CTD PMID:15378696
- Ckb (creatine kinase B): ISO from CTD PMID:15378696
- Pparg (peroxisome proliferator-activated receptor gamma): ISO from CTD PMID:11034103
- Spp1 (secreted phosphoprotein 1): ISO from CTD PMID:20495387
- Kdr (kinase insert domain receptor): ISO from CTD PMID:21472143
- Alox12b (arachidonate 12-lipoxygenase, 12R type): ISO from CTD PMID:30258081
- Ccn2 (cellular communication network factor 2): ISO from CTD PMID:21552421
- Fen1 (flap structure-specific endonuclease 1): susceptibility, ISO PMID:12119409
- Nfkb1 (nuclear factor kappa B subunit 1): ISO from CTD PMID:19028472
- Pten (phosphatase and tensin homolog): ISO from CTD PMID:17909629
- Ptgs2 (prostaglandin-endoperoxide synthase 2): IMP PMID:17675820; ISO from CTD PMID:10485483
- Plce1 (phospholipase C, epsilon 1): ISO from CTD PMID:20729852
- Nat1 (N-acetyltransferase 1): susceptibility, ISO PMID:11266080
- Ptger1 (prostaglandin E receptor 1): ISO from CTD PMID:11751431
- Hmox1 (heme oxygenase 1): susceptibility, ISO PMID:15688187
- Ghrl (ghrelin and obestatin prepropeptide): ISO from CTD PMID:21472143
- Egf (epidermal growth factor): ISO from CTD PMID:23064031
- Id3 (inhibitor of DNA binding 3): ISO from CTD PMID:21552421
- Egfr (epidermal growth factor receptor): ISO from CTD PMID:20934974
- Cyp2e1 (cytochrome P450, family 2, subfamily e, polypeptide 1): ISO from CTD PMID:16142352
- Azgp1 (alpha-2-glycoprotein 1, zinc-binding): ISO from CTD PMID:18978557
- Erbb2 (erb-b2 receptor tyrosine kinase 2): ISO from CTD PMID:21673877
- Gstm1 (glutathione S-transferase mu 1): susceptibility, ISO PMID:1988177
- Ramp2 (receptor activity modifying protein 2): ISO from CTD PMID:17671114
- Stk11 (serine/threonine kinase 11): ISO from CTD PMID:17676035
- Dapk1 (death associated protein kinase 1): ISO from CTD PMID:15172992
- Ugt2b1 (UDP glucuronosyltransferase 2 family, polypeptide B1): ISO from CTD PMID:17416778
- Pgam1 (phosphoglycerate mutase 1): ISO from CTD PMID:15378696
- Rela (RELA proto-oncogene, NF-kB subunit): ISO from CTD PMID:34973135
- Stat3 (signal transducer and activator of transcription 3): ISO from CTD PMID:19028472
- Ogg1 (8-oxoguanine DNA glycosylase): ISO from CTD PMID:19336973
- Plau (plasminogen activator, urokinase): ISO from CTD PMID:10467400
- Mpp1 (MAGUK p55 scaffold protein 1): ISO from CTD PMID:21552421
- Kmt2a (lysine methyltransferase 2A): ISO from CTD PMID:22484628
- Strap (serine/threonine kinase receptor associated protein): ISO PMID:16778189
- Nppa (natriuretic peptide A): ISO from CTD PMID:18225537
- Nr1i2 (nuclear receptor subfamily 1, group I, member 2): ISO from CTD PMID:21977915
- Runx3 (RUNX family transcription factor 3): ISO from CTD PMID:21552421
- Pawr (pro-apoptotic WT1 regulator): ISO from CTD PMID:15877079
- Tp63 (tumor protein p63): ISO from CTD PMID:20871597
- Rarb (retinoic acid receptor, beta): ISO from CTD PMID:14656941
- Tp53 (tumor protein p53): ISO from CTD PMID:10797276; ISO from CTD PMID:16247444
- Tpm3 (tropomyosin 3): ISO from CTD PMID:15378696
- Tyrp1 (tyrosinase-related protein 1): ISO from CTD PMID:21552421
- Kmt2c (lysine methyltransferase 2C): ISO from CTD PMID:22484628
- Apoe (apolipoprotein E): ISO from CTD PMID:20430468
- Ceacam1 (CEA cell adhesion molecule 1): ISO from CTD PMID:21552421
- Prkd1 (protein kinase D1): ISO from CTD PMID:25240283
- Akt2 (AKT serine/threonine kinase 2): ISO from CTD PMID:33129824
- Cyp19a1 (cytochrome P450, family 19, subfamily a, polypeptide 1): ISO from CTD PMID:21472143
- Efemp1 (EGF-like fibulin extracellular matrix protein 1): ISO from CTD PMID:17671114
- Pik3ca (phosphatidylinositol-4,5-bisphosphate 3-kinase, catalytic subunit alpha): ISO from CTD PMID:22484628
- Myc (MYC proto-oncogene, bHLH transcription factor): ISO from CTD PMID:26432044
- Hoxa10 (homeobox A10): ISO from CTD PMID:21670700
- Ifna1 (interferon, alpha 1): ISO from CTD PMID:17198089
- Esr2 (estrogen receptor 2): ISO from CTD PMID:17639508
- Arid1a (AT-rich interaction domain 1A): ISO from CTD PMID:22484628
- Ca2 (carbonic anhydrase 2): ISO from CTD PMID:15378696
- Sphk1 (sphingosine kinase 1): IEP PMID:16319132
- Vegfa (vascular endothelial growth factor A): ISO from CTD PMID:26432044
- Prl (prolactin): ISO from CTD PMID:6280079
- Cdkn1c (cyclin-dependent kinase inhibitor 1C): ISO from CTD PMID:21552421
- Gmpr2 (guanosine monophosphate reductase 2): ISO from CTD PMID:15378696
- Tnf (tumor necrosis factor): ISO from CTD PMID:1733439
- Eno1 (enolase 1): ISO from CTD PMID:15378696
- Cyp7b1 (cytochrome P450 family 7 subfamily B member 1): ISO from CTD PMID:17639508
- Cebpb (CCAAT/enhancer binding protein beta): ISO from CTD PMID:34973135
- Ddr1 (discoidin domain receptor tyrosine kinase 1): ISO from CTD PMID:21552421
- Esr1 (estrogen receptor 1): ISO from CTD PMID:15639718
- Vti1a (vesicle transport through interaction with t-SNAREs 1A): ISO from CTD PMID:21892161
- Muc2 (mucin 2, oligomeric mucus/gel-forming): ISO from CTD PMID:12468628
- Birc5 (baculoviral IAP repeat-containing 5): ISO from CTD PMID:26432044
- Apoa1 (apolipoprotein A1): ISO from CTD PMID:15378696
- Hdac3 (histone deacetylase 3): ISO from CTD PMID:34973135

Disease: adenocarcinoma
A carcinoma that has material basis in abnormally proliferating cells, derives from epithelial cells, which originate in glandular tissue.
Identifier: DOID:299
Synonyms: adenocarcinomas; basal cell adenocarcinoma; basal cell adenocarcinomas; oxyphilic adenocarcinoma; oxyphilic adenocarcinomas
Parent terms: is a carcinoma
Child terms with annotated genes: colorectal adenocarcinoma (3140); large intestine adenocarcinoma (3095); breast lobular carcinoma (15); gastroesophageal adenocarcinoma (2); thyroid gland adenocarcinoma (8291); pancreatic endocrine carcinoma (16); prostate adenocarcinoma (51); endometrial adenocarcinoma (23); acinar cell carcinoma (3); mucinous adenocarcinoma (10); cystadenocarcinoma (11019); papillary adenocarcinoma (8284); cutaneous Paget's disease (1); breast adenocarcinoma (14); signet ring cell adenocarcinoma (4); gallbladder adenocarcinoma (4); choriocarcinoma (7); cervical adenocarcinoma (5); ovary adenocarcinoma (11019); gastric adenocarcinoma (65); lung adenocarcinoma (348); adrenocortical carcinoma (531); scirrhous adenocarcinoma (1); pancreatic adenocarcinoma (972); renal cell carcinoma (6469); clear cell adenocarcinoma (4); adenosquamous carcinoma (4); bile duct adenocarcinoma (2344); small intestine adenocarcinoma (4); esophagus adenocarcinoma (52); tubular adenocarcinoma (3); nasal cavity adenocarcinoma (1); adenocarcinoma in situ (1); hepatocellular carcinoma (5224); eccrine porocarcinoma (2); Carcinoid Tumor (27); Ductal Carcinoma (249)
